Organism: Schizosaccharomyces pombe
Source: Gene Ontology annotations
Aspect: molecular function
Evidence codes: HDA high-throughput direct assay; IBA biological aspect of ancestor; IDA direct assay; IEA electronic annotation

Genes annotated directly (3):
- ubp14 (ubiquitin hydrolase Ubp14): enables, HDA PMID:20838651
- mug105 (ubiquitin-fold modifier-specific protease): enables, IDA PMID:29476094; IDA PMID:35058438
- miy1: enables, IEA; IBA

Shown not to apply (1):
- sst2 (AMSH-like ubiquitin-specific protease): enables, IDA PMID:26368668

GO term: K48-linked deubiquitinase activity
Hydrolysis of a ubiquitin unit from a ubiquitinated protein linked via the Lys48 residue of ubiquitin.
Identifier: GO:1990380
Synonyms: K48-specific deubiquitinase activity; K48-specific deubiquitinating activity; Lys48-specific deubiquitinase activity
Parent terms: is a deubiquitinase activity
